ZNF652 (zinc finger protein 652)
Homo sapiens, ChEA3 tissue library, osteoblast

Content: genes co-expressed with the factor in samples of this tissue

Co-expressed genes (300):
HIPK3 ADGB RP11-484L7.2 ZBTB20 VPS13C AC000367.1 TCP11L2 KIAA0825 ZBED6 TIGD1 SHPRH ICA1L ARHGAP12 TULP4 BLTP1 ATL3 BAZ2B ANKRD36C ACAP2 BRWD1 TTC34 BIRC6 MAPK9 HERC1 TBL1XR1
RP11-453N18.1 ANKRD44 ZNF805 HECA SLC30A7 ANKRD36 LRIG2 GDAP2 RB1CC1 VNN3P SMG1P3 DMXL1 GCSAML POU5F2 PRDM5 SMG1P1 TECRL AC092881.1 CPLANE1 RPS4XP5 CYP46A1 AP000769.1 TRPM7 SNX13 ATM
KLHL11 ZNF717 KANSL1L SHOC1 DSE RICTOR ZNF808 RIMKLBP2 ERBIN DST PALS2 PIAS2 RNF169 ZNF490 KLHL24 DENND4C ZNF264 ZYG11B ZNF442 DNAH7 CCDC171 LHFPL5 TDRD3 RP11-176H8.1 STXBP5
CACUL1 FRS2 HLA-DPB2 CHCHD4P5 RBMS3 ERCC6L2 STXBP4 DYNC2H1 B3GAT1 PHB1P2 SNRPGP18 N4BP2 CTD-2008O4.1 RP11-277I20.2 HSBP1P1 RO60 ATG2B USP9X H4C4 ANKAR HSPD1P11 ZNF460 TAS2R30 SLC25A47P1 AC005086.3
ANKRD20A19P DSEL KCNJ13 RP4-777G9.1 SETX ELOBP4 USP34 MGA NFU1P2 HAPSTR1 TRAPPC2P2 TBC1D32 HLA-Z STON2 ZNF141 RP11-410C4.2 RIMBP3C AC004945.1 RAB37 VPS13D PLCG2 RC3H1 RP11-21M7.2 LRBA ZBTB37
H2AC21 FMO5 RPS3AP42 AP000857.2 ZNF782 ZNF121 UBR5 DELEC1 CTB-159G17.4 ILF2P1 TNPO1P1 FAM76A OR3D1P RPS26P5 AC083875.2 SLCO4C1 ZNF484 NOTCH2NLA AP3B2 RP11-157K17.5 TMEM14EP DUTP7 OMG MIB1 PTEN
PHF3 APLF ZNF557 TAS2R9 MTRNR2L10 BMS1P22 H1-5 SLC1A6 RP11-81B10.2 RP1-102G20.4 RSU1P3 GPR22 AL358113.1 EIF4E2P1 TRAPPC3L BICC1 RP11-317B17.4 ZNF426 TOGARAM1 ANGPTL3 PCM1 GGNBP1 PRR13P1 RP11-3K24.3 GPR137C
RP11-170N16.2 AC093084.1 RP11-454F8.2 H4C5 H2AC4 H2BC3 RTL1 MARK2P8 UHRF2P1 RP1-27C22.1 RP11-272L13.4 GPATCH2 B4GALNT2 RP11-5N19.3 EPC1 KDM5A POMK RPL36AP48 H1-4 ZNF451 RP11-320P11.1 RP11-532F6.2 RPL18P10 RP11-673D15.7 TNRC6B
NBAS AC004076.9 DIP2C-AS1 H4C6 H4C2 RP11-9J18.1 FAM151B MKRN5P KMT2C CTB-20D2.1 DPY19L1P1 MTRNR2L13 KCND2 RPL21P23 RP11-666A8.11 ZNF91 AC016549.1 RP11-430H12.2 NIP7P3 RP11-393I2.2 DYRK1A ANKRD36B DYNAP RP11-144O23.22 RP1-34B20.21
RP11-613M10.8 RPS16P5 AC007327.6 OR7E2P H2AC20 CATSPERT ANKRD30BL VCPIP1 SNX2P2 FBXL4 H2BC13 POFUT3 FAM204CP RP11-124L9.1 H4C16 IPO8P1 IL7 RAP2A SPATA31G1 RP11-201O14.1 CEP350 SLC16A7 FMO3 MTRNR2L12 OR7E13P
TEX35 APOBEC4 EYA1 XRN1 DAOA FNIP1 FBXW7 MTRNR2L1 VPS13B ZNF555 RP13-461N9.2 DENND2C RALGAPA1P1 CTC-527H23.1 RLIM PPEF2 PSAPL1 SPG11 CCDC7 ZFX SBF2 H4C3 CEP162 TMEM33 SLC24A2
GAN RP11-768G7.1 H2AC15 ANAPC10P1 CSPG4P11 RP11-2J18.1 H2BC10 RP11-420B22.2 TRPS1 RP11-19G24.2 RP11-272L13.2 FAM133CP SFT2D2 RP11-162A12.3 EVI2A TOR1AIP2 CREBRF INO80D POU2F1 SUMO2P14 EFCAB6 RP11-307N16.6 H2AC17 PSMD10P1 DENND4A
